Organism: Homo sapiens
Source: Harmonizome dataset HMDB Metabolites of Enzymes
Set type: metabolite
Association: protein-metabolite associations by manual literature curation
Measurement: association by literature curation

Genes (34):
APOA1, APOA4, APOA5, APOB, APOC3, APOE, CD36, CEL, CES1, CETP, CPT1A, CPT1B, CPT2, DGAT1, DGAT2, LIPA, LIPC, LIPE, LIPF, LIPG, LPL, MGLL, MOGAT1, MOGAT2, MOGAT3,
MTTP, P4HB, PLB1, PNLIP, PNLIPRP1, PNLIPRP2, PNPLA3, PNPLA4, SLC27A1

Set: TG(24:1(15Z)/20:3n6/18:4(6Z,9Z,12Z,15Z))
Link: http://www.hmdb.ca/metabolites/HMDB52215
